Toll Like Receptor 9 (TLR9) Cascade
Homo sapiens, miEAA, miRPathDB Reactome mature

microRNAs (37):
- hsa-miR-6716-5p
- hsa-miR-493-3p
- hsa-miR-15a-5p
- hsa-miR-509-3p
- hsa-miR-106a-5p
- hsa-miR-451a
- hsa-miR-146a-5p
- hsa-miR-9-3p
- hsa-miR-584-5p
- hsa-miR-6853-5p
- hsa-miR-3152-3p
- hsa-miR-146b-5p
- hsa-miR-195-5p
- hsa-miR-1178-3p
- hsa-miR-185-5p
- hsa-miR-664b-3p
- hsa-miR-2054
- hsa-miR-4509
- hsa-miR-5696
- hsa-miR-302b-5p
- hsa-miR-2114-5p
- hsa-miR-423-3p
- hsa-miR-6760-5p
- hsa-miR-214-3p
- hsa-miR-302d-5p
- hsa-miR-21-5p
- hsa-miR-3134
- hsa-miR-17-5p
- hsa-miR-579-3p
- hsa-miR-624-5p
- hsa-miR-6510-5p
- hsa-miR-4744
- hsa-miR-34a-5p
- hsa-miR-668-3p
- hsa-miR-125a-5p
- hsa-miR-34b-3p
- hsa-miR-892b
